# GW296115X

Organism: Homo sapiens
Source: DSigDB
Evidence: kinase inhibitor profiling, GSK panel

Targets (10):
- AURKC (aurora kinase C): 13.18% of control activity at 1uM
- BRSK1 (BR serine/threonine kinase 1): -1.64% of control activity at 1uM
- BRSK2 (BR serine/threonine kinase 2): 7.81% of control activity at 0.1uM; 5.07% of control activity at 1uM
- FLT3 (fms related receptor tyrosine kinase 3): 7.32% of control activity at 1uM
- MAP4K4 (mitogen-activated protein kinase kinase kinase kinase 4): 11.63% of control activity at 1uM
- PDGFRA (platelet derived growth factor receptor alpha): 5.15% of control activity at 0.1uM; 6.15% of control activity at 0.1uM; 3.71% of control activity at 1uM; 5.7% of control activity at 1uM
- PDGFRB (platelet derived growth factor receptor beta): 14.91% of control activity at 1uM
- RPS6KA2 (ribosomal protein S6 kinase A2): 7.61% of control activity at 1uM
- RPS6KA6 (ribosomal protein S6 kinase A6): 12.0% of control activity at 1uM
- TNK1 (tyrosine kinase non receptor 1): 10.99% of control activity at 1uM
